Set: TG(24:0/18:4(6Z,9Z,12Z,15Z)/20:3n6)
Species: Homo sapiens
Database: Harmonizome dataset HMDB Metabolites of Enzymes
Link: http://www.hmdb.ca/metabolites/HMDB47593
Set type: metabolite
Association: protein-metabolite associations by manual literature curation
Measurement: association by literature curation

Genes (34):
APOA1, APOA4, APOA5, APOB, APOC3, APOE, CD36, CEL, CES1, CETP, CPT1A, CPT1B, CPT2, DGAT1, DGAT2, LIPA, LIPC, LIPE, LIPF, LIPG, LPL, MGLL, MOGAT1, MOGAT2, MOGAT3,
MTTP, P4HB, PLB1, PNLIP, PNLIPRP1, PNLIPRP2, PNPLA3, PNPLA4, SLC27A1
